genital tubercle (part 3 of 3)
Mus musculus, Alliance of Genome Resources curated wild-type expression

The genital tubercle (GT) is a medial swelling seen at the level of the hind limb buds, adjacent to the cloaca and posterior/caudal to the urogenital sinus (UGS). At TS:19 the genital tubercle can be subdivided into a dorsal genital swelling and two ventrolateral genital swellings, which have merged into a single genital tubercle. At TS:19, is comprised of urethral plate epithelium and surface ectoderm of genital tubercle. The urethral plate epithelium and surface ectoderm together are known as the cloacal membrane. Derives from the TS:17-TS:18 genital swelling. From TS:20, the genital tubercle becomes genital tubercle of male/female.

Identifier: EMAPA:17382
Parent terms: part of reproductive system
Child terms with annotated genes: urogenital membrane (4); genital tubercle of male (311); genital tubercle of female (139); urethral fold (20); phallic urethra (132); urethral plate epithelium (85); genital swelling of genital tubercle (6); preputial swelling (85); surface ectoderm of genital tubercle (5); genital tubercle mesenchyme (107); genital tubercle epithelium (30); prepuce (40); distal genital tubercle (42); glans of genital tubercle (160); proximal genital tubercle (29)
Aspect: anatomical structure

Genes expressed here, continued:
- Glul: (TS22, RNA in situ) PMID:14681479
- Ccnl2: (TS22, RNA in situ) PMID:14681479
- Mthfr: (TS22, RNA in situ) PMID:14681479
- Dgkg: (TS22, RNA in situ) PMID:14681479
- Ntf3: (TS22, RNA in situ) PMID:14681479
- Akr1a1: (TS22, RNA in situ) PMID:14681479
- Smpx: (TS22, RNA in situ) PMID:14681479
- Cox4i1: (TS22, RNA in situ) PMID:14681479
- Lrig1: (TS22, RNA in situ) PMID:14681479
- Hk2: (TS22, RNA in situ) PMID:14681479
- Prrx1: (TS19, RNA in situ) PMID:24146773; (TS22, RT-PCR) PMID:15944189; 3 more
- Rfx7: (TS22, RNA in situ) PMID:14681479
- Rarb: (TS21, RNA in situ) PMID:10842077; (TS20, RNA in situ) PMID:1966045
- Nfs1: (TS22, RNA in situ) PMID:14681479
- Pip5k1a (phosphatidylinositol-4-phosphate 5-kinase, type 1 alpha): (TS22, RNA in situ) PMID:14681479
- Lhx3: (TS22, RNA in situ) PMID:14681479
- Man1a2: (TS22, RNA in situ) PMID:14681479
- Txnip: (TS22, RNA in situ) PMID:14681479
- Pfkm: (TS22, RNA in situ) PMID:14681479
- Bdnf: (TS22, RNA in situ) PMID:17953485; (TS22, RNA in situ) PMID:14681479
- Jazf1 (JAZF zinc finger 1): (TS20, RNA in situ) PMID:15509224; (TS19, RNA in situ) PMID:15509224; 1 more
- Crabp1: (TS22, RNA in situ) PMID:14681479; (TS20, RNA in situ) PMID:1333403; 1 more
- Tcf7l1: (TS22, RNA in situ) PMID:14681479
- Dusp22: (TS22, RNA in situ) PMID:14681479
- Arg2 (arginase type II): (TS22, RNA in situ) PMID:14681479
- Syt13: (TS22, RNA in situ) PMID:14681479; (TS21, RNA in situ) PMID:20510229
- Dicer1: (TS22, RNA in situ) PMID:14681479
- Mthfd1l: (TS22, RNA in situ) PMID:14681479
- Ppt1: (TS22, RNA in situ) PMID:14681479
- Man1a: (TS22, RNA in situ) PMID:14681479
- Septin5: (TS22, RNA in situ) PMID:14681479
- Zeb2: (TS22, RNA in situ) PMID:14681479
- Pde2a: (TS22, RNA in situ) PMID:14681479
- Tmem50b: (TS22, RNA in situ) PMID:14681479
- Tcf4: (TS22, RNA in situ) PMID:14681479
- Hipk2: (TS22, RNA in situ) PMID:14681479
- Dld: (TS22, RNA in situ) PMID:14681479
- Mif (macrophage migration inhibitory factor (glycosylation-inhibiting factor)): (TS22, RNA in situ) PMID:14681479
- Chkb: (TS22, RNA in situ) PMID:14681479
- Arf3: (TS22, RNA in situ) PMID:14681479
- Dhcr24: (TS22, RNA in situ) PMID:14681479
- Bmp4: (TS19, RT-PCR) PMID:23390542; (TS21, RNA in situ); 12 more
- Msx1: (TS21, RNA in situ) PMID:20510229; (TS22, RNA in situ) PMID:1353971; 10 more
- Zfp764 (zinc finger protein 764): (TS19, RNA in situ) PMID:20059953
- Hsd11b2 (hydroxysteroid 11-beta dehydrogenase 2): (TS22, RNA in situ) PMID:14681479
- Ddah2 (DDAH family member 2, ADMA independent): (TS22, RNA in situ) PMID:14681479
- Cdh19: (TS22, RNA in situ) PMID:14681479
- Parm1: (TS20, RNA in situ) PMID:22766399; (TS19, RNA in situ) PMID:22766399
- Ogdh: (TS22, RNA in situ) PMID:14681479
- Kcnj15: (TS22, RNA in situ) PMID:14681479
- Traf4: (TS22, RNA in situ) PMID:14681479
- Plpp3: (TS22, RNA in situ) PMID:14681479
- Map2k3: (TS22, RNA in situ) PMID:14681479
- Gstm2: (TS22, RNA in situ) PMID:14681479
- Satb1: (TS22, RNA in situ) PMID:14681479
- Il10rb: (TS22, RNA in situ) PMID:14681479
- Phox2a (paired-like homeobox 2a): (TS22, RNA in situ) PMID:14681479
- Trib2: (TS22, RNA in situ) PMID:14681479
- Ugdh: (TS22, RNA in situ) PMID:14681479
- Atp5pd: (TS22, RNA in situ) PMID:14681479
- Pds5a: (TS22, RNA in situ) PMID:14681479
- Mael: (TS19, RNA in situ) PMID:20059953
- Ide (insulin degrading enzyme): (TS22, RNA in situ) PMID:14681479
- Stmn4: (TS22, RNA in situ) PMID:14681479
- Ndufs1: (TS22, RNA in situ) PMID:14681479
- E2f6: (TS22, RNA in situ) PMID:14681479
- Dars1: (TS22, RNA in situ) PMID:14681479
- Ror2: (TS21, RNA in situ) PMID:14745966
- Lox: (TS22, RNA in situ) PMID:14681479
- Supt16: (TS22, RNA in situ) PMID:14681479
- Ext2: (TS22, RNA in situ) PMID:14681479
- Gmpr2: (TS22, RNA in situ) PMID:14681479
- Cpxm1: (TS22, RNA in situ) PMID:14681479
- Ppp2r1a: (TS22, RNA in situ) PMID:14681479
- Hand1: (TS22, RNA in situ) PMID:14681479
- Nrk: (TS22, RNA in situ) PMID:14681479
- Hmgcs1 (3-hydroxy-3-methylglutaryl-Coenzyme A synthase 1): (TS22, RNA in situ) PMID:14681479
- Uqcr10 (ubiquinol-cytochrome c reductase, complex III subunit X): (TS22, RNA in situ) PMID:14681479
- Ap2m1 (adaptor-related protein complex 2, mu 1 subunit): (TS22, RNA in situ) PMID:14681479
- Smad6: (TS19, RNA in situ) PMID:20059953
- Prim1 (DNA primase, p49 subunit): (TS22, RNA in situ) PMID:14681479
- B3gat2: (TS22, RNA in situ) PMID:14681479
- Erbb3: (TS20, immunohistochemistry) PMID:10545246
- Irx5: (TS19, RNA in situ) PMID:20059953; (TS19, RNA in situ) PMID:24146773
- Spag5: (TS22, RNA in situ) PMID:14681479
- Rrm1: (TS22, RNA in situ) PMID:14681479
- Gnpat (glyceronephosphate O-acyltransferase): (TS22, RNA in situ) PMID:14681479
- Lipg: (TS22, RNA in situ) PMID:14681479
- Pfkl: (TS22, RNA in situ) PMID:14681479
- Prdx1: (TS22, RNA in situ) PMID:14681479
- Adcy2: (TS22, RNA in situ) PMID:14681479
- Entpd1: (TS22, RNA in situ) PMID:14681479
- Mau2: (TS22, RNA in situ) PMID:14681479
- Hmgn1: (TS22, RNA in situ) PMID:14681479
- Sod1: (TS22, RNA in situ) PMID:14681479
- Foxj2: (TS22, RNA in situ) PMID:14681479
- Aldoa (aldolase A, fructose-bisphosphate): (TS22, RNA in situ) PMID:14681479
- Cldn8: (TS22, RNA in situ) PMID:14681479
- Plcz1: (TS22, RNA in situ) PMID:14681479
- Epha3: (TS22, RT-PCR) PMID:15944189; (TS22, RNA in situ) PMID:14681479; 3 more
- Vim: (TS22, RNA in situ) PMID:14681479
- Dclk2: (TS22, RNA in situ) PMID:14681479
- Wnt5a: (TS20, RT-PCR) PMID:18635608; (TS20, RNA in situ) PMID:10021340; 10 more
- Yars1: (TS22, RNA in situ) PMID:14681479
- Tab2: (TS22, RNA in situ) PMID:14681479
- Uox: (TS22, RNA in situ) PMID:14681479
- Hsd17b10: (TS22, RNA in situ) PMID:14681479
- Tubb4a (tubulin, beta 4A class IVA): (TS22, RNA in situ) PMID:14681479
- Papss1: (TS22, RNA in situ) PMID:14681479
- Impa2: (TS22, RNA in situ) PMID:14681479
- Myb (Myb proto-oncogene, transcription factor): (TS22, RNA in situ) PMID:14681479
- Dpysl3: (TS22, RNA in situ) PMID:14681479
- Esco2: (TS22, RNA in situ) PMID:14681479
- Runx1: (TS22, RNA in situ) PMID:7647375; (TS22, RNA in situ) PMID:14681479; 2 more
- Kmt2e: (TS22, RNA in situ) PMID:14681479
- Ptn: (TS24, immunohistochemistry) PMID:7867507
- Tnrc6a: (TS22, RNA in situ) PMID:14681479
- Zfp219: (TS19, RNA in situ) PMID:20059953; (TS19, RNA in situ) PMID:24146773
- Iigp1: (TS22, RNA in situ) PMID:14681479
- Ccn1: (TS22, RNA in situ) PMID:14681479
- Ak4: (TS22, RNA in situ) PMID:14681479
- Glce: (TS22, RNA in situ) PMID:14681479
- Nfrkb: (TS22, RNA in situ) PMID:14681479
- Ssrp1: (TS19, RNA in situ) PMID:20059953
- Gbp2: (TS22, RNA in situ) PMID:14681479
- Cxcl12: (TS22, RNA in situ) PMID:14681479
- Med14: (TS22, RNA in situ) PMID:14681479
- Lalba (lactalbumin, alpha): (TS22, RNA in situ) PMID:14681479
- Fzd10: (TS22, RNA in situ) PMID:14681479
- Eno2: (TS22, RNA in situ) PMID:14681479
- Rora: (TS22, RNA in situ) PMID:14681479; (TS22, RNA in situ) PMID:17953485
- Wapl: (TS22, RNA in situ) PMID:14681479
- Pcdhg: (TS22, RNA in situ) PMID:14681479
- Tenm1: (TS22, RNA in situ) PMID:14681479
- Trp53inp1 (transformation related protein 53 inducible nuclear protein 1): (TS22, RNA in situ) PMID:14681479
- Cops2: (TS22, RNA in situ) PMID:14681479
- Yars2: (TS22, RNA in situ) PMID:14681479
- Maoa: (TS22, RNA in situ) PMID:14681479
- Pkm: (TS22, RNA in situ) PMID:14681479
- Elk1: (TS22, RNA in situ) PMID:14681479
- Phf5a: (TS19, RNA in situ) PMID:24146773; (TS19, RNA in situ) PMID:20059953
- Nfix: (TS22, RNA in situ) PMID:9056636; (TS22, RNA in situ) PMID:14681479
- Egfl6: (TS22, RNA in situ) PMID:11044626
- Bmp7: (TS19, RT-PCR) PMID:23390542; (TS21, knock-in reporter) PMID:19159697; 1 more
- Prkar1b: (TS22, RNA in situ) PMID:14681479
- Ywhah (tyrosine 3-monooxygenase/tryptophan 5-monooxygenase activation protein, eta polypeptide): (TS22, RNA in situ) PMID:14681479
- Igf1: (TS22, RNA in situ) PMID:14681479
- Map2k1: (TS22, RNA in situ) PMID:14681479
- Arid1a: (TS22, RNA in situ) PMID:14681479
- Tgtp2: (TS22, RNA in situ) PMID:14681479
- Pigv (phosphatidylinositol glycan anchor biosynthesis, class V): (TS22, RNA in situ) PMID:14681479
- Dlx3 (distal-less homeobox 3): (TS22, RNA in situ) PMID:14681479
- Gstm1 (glutathione S-transferase, mu 1): (TS22, RNA in situ) PMID:14681479
- Lhx4 (LIM homeobox protein 4): (TS22, RNA in situ) PMID:14681479
- Cbx1: (TS22, RNA in situ) PMID:14681479
- Adra2a (adrenergic receptor, alpha 2a): (TS23, RNA in situ) PMID:9415717; (TS22, RNA in situ) PMID:9415717
- Gpx6: (TS22, RNA in situ) PMID:14681479
- Kit: (TS20, RNA in situ) PMID:1699718
- C1galt1: (TS22, RNA in situ) PMID:14681479
- Lancl1: (TS22, RNA in situ) PMID:14681479
- Plod2: (TS22, RNA in situ) PMID:14681479
- Sertad4b: (TS22, RNA in situ) PMID:14681479
- Actr10: (TS22, RNA in situ) PMID:14681479
- Mapk1: (TS22, RNA in situ) PMID:14681479
- Slc26a7: (TS22, RNA in situ) PMID:14681479
- Ncoa6: (TS22, RNA in situ) PMID:14681479
- Smim11: (TS22, RNA in situ) PMID:14681479
- Plk2 (polo like kinase 2): (TS22, RNA in situ) PMID:14681479
- Trp53bp2: (TS22, RNA in situ) PMID:14681479
- Aspa: (TS22, RNA in situ) PMID:14681479
- Spast: (TS22, RNA in situ) PMID:14681479
- Pmel: (TS22, RNA in situ) PMID:14681479
- Prpf40a: (TS22, RNA in situ) PMID:14681479
- Pak1: (TS22, RNA in situ) PMID:14681479
- Tmeff1: (TS22, RNA in situ) PMID:14681479
- Adh5: (TS22, RNA in situ) PMID:14681479
- Mansc1: (TS22, RNA in situ) PMID:14681479
- Efna2 (ephrin A2): (TS21, immunohistochemistry) PMID:17304517; (TS22, RNA in situ) PMID:14681479
- S1pr3: (TS20, RNA in situ) PMID:18924241
- Gcnt1: (TS22, RNA in situ) PMID:14681479
- Cds1: (TS22, RNA in situ) PMID:14681479
- Bnc2: (TS21, RNA in situ) PMID:31051115
- Sox11: (TS22, RNA in situ) PMID:14681479; (TS19, RNA in situ) PMID:9337129; 1 more
- Ptges: (TS22, RNA in situ) PMID:14681479
- Drd2: (TS22, RNA in situ) PMID:14681479
- Nkx3-2: (TS22, RNA in situ) PMID:14681479
- Smpd2: (TS22, RNA in situ) PMID:14681479
- Bco1: (TS22, RNA in situ) PMID:14681479
- Man2b1: (TS22, RNA in situ) PMID:14681479
- Mid2: (TS22, RNA in situ) PMID:14681479
- Bambi: (TS20, RNA in situ) PMID:11165491; (TS22, RNA in situ) PMID:14681479
- Rflnb: (TS20, RNA in situ) PMID:15661651
- Cyp51: (TS22, RNA in situ) PMID:14681479
- Bub1: (TS22, RNA in situ) PMID:14681479
- Slfn3: (TS22, RNA in situ) PMID:14681479
- Cnih3: (TS22, RNA in situ) PMID:14681479
- Pde3b (phosphodiesterase 3B, cGMP-inhibited): (TS22, RNA in situ) PMID:14681479
- Srd5a2: (TS22, RNA in situ) PMID:14681479
- Fech: (TS22, RNA in situ) PMID:14681479
- Idh3a: (TS22, RNA in situ) PMID:14681479
- Bckdha: (TS22, RNA in situ) PMID:14681479
- Pdhb: (TS22, RNA in situ) PMID:14681479
- Dazap1: (TS22, RNA in situ) PMID:14681479
- Mvk: (TS22, RNA in situ) PMID:14681479
- Mllt3: (TS19, RNA in situ) PMID:24146773; (TS19, RNA in situ) PMID:20059953
- Cdh5: (TS22, RNA in situ) PMID:14681479
- Auts2 (autism susceptibility candidate 2): (TS22, RNA in situ) PMID:14681479
- Hadha: (TS22, RNA in situ) PMID:14681479
- Ezr: (TS22, RNA in situ) PMID:14681479
- Copg1: (TS22, RNA in situ) PMID:14681479
- Jtb: (TS21, RNA in situ) PMID:41155247
- Ets1: (TS22, RNA in situ) PMID:14681479
- Notch3: (TS22, RNA in situ) PMID:14681479; (TS21, RNA in situ) PMID:15882997
- Pten: (TS22, RNA in situ) PMID:14681479
- Plxnb2 (plexin B2): (TS22, RNA in situ) PMID:14681479
- Eps8l3: (TS22, RNA in situ) PMID:14681479
- Ugt1a6b: (TS22, RNA in situ) PMID:14681479
- Epha5: (TS19, RNA in situ) PMID:9221918; (TS20, RNA in situ) PMID:9221918; 1 more
- Fzd3: (TS22, RT-PCR) PMID:18635608; (TS20, RT-PCR) PMID:18635608; 1 more
- Mthfs: (TS22, RNA in situ) PMID:14681479
- Nav2: (TS19, RNA in situ) PMID:15158073
- Arhgap11a: (TS22, RNA in situ) PMID:14681479
- Maob: (TS22, RNA in situ) PMID:14681479
- Gpt: (TS22, RNA in situ) PMID:14681479
- Hdac3: (TS19, RNA in situ) PMID:20979029; (TS21, RNA in situ) PMID:20979029
- Lta4h: (TS22, RNA in situ) PMID:14681479
- Atp7b: (TS22, RNA in situ) PMID:14681479
- Homer1: (TS22, RNA in situ) PMID:14681479
- Cbfb: (TS22, RNA in situ) PMID:14681479
- Ugt1a6a: (TS22, RNA in situ) PMID:14681479
- Sh3bgr: (TS22, RNA in situ) PMID:14681479
- Ptgis: (TS22, RNA in situ) PMID:14681479
- Rps6ka2: (TS22, RNA in situ) PMID:14681479
- Flot1: (TS22, RNA in situ) PMID:14681479
- Slc35b4: (TS22, RNA in situ) PMID:14681479
- Cnot1: (TS22, RNA in situ) PMID:14681479
- Adar: (TS22, RNA in situ) PMID:14681479
- Fgf18: (TS22, RNA in situ) PMID:14681479
- Ptgs1: (TS22, RNA in situ) PMID:14681479
- Grin1: (TS22, RNA in situ) PMID:17953485; (TS22, RNA in situ) PMID:14681479
- Atf6b: (TS22, RNA in situ) PMID:14681479
- Aldh1a2: (TS22, RNA in situ) PMID:14681479; (TS21, RNA in situ); 1 more
- Sfrp2: (TS22, RNA in situ) PMID:9853965; (TS22, RNA in situ) PMID:14681479; 1 more
- Snhg8: (TS22, RNA in situ) PMID:14681479
- Slc5a3: (TS22, RNA in situ) PMID:14681479
- Oat: (TS22, RNA in situ) PMID:14681479
- Papss2: (TS22, RT-PCR) PMID:15944189; (TS22, RNA in situ) PMID:15944189; 2 more
- Cdc14a: (TS22, RNA in situ) PMID:14681479
- Hs3st3b1: (TS22, RNA in situ) PMID:14681479; (TS21, RNA in situ) PMID:20510229
- Alx4: (TS19, RNA in situ) PMID:16039644; (TS22, RNA in situ) PMID:14681479
- Cad: (TS22, RNA in situ) PMID:14681479
- Golga4: (TS22, RNA in situ) PMID:14681479
- Frzb: (TS22, RNA in situ) PMID:14681479
- Lss: (TS22, RNA in situ) PMID:14681479
- Cbx5: (TS22, RNA in situ) PMID:14681479
- Foxd2: (TS20, RNA in situ) PMID:9510020; (TS22, RNA in situ) PMID:14681479
- Rxrg: (TS22, RNA in situ) PMID:14681479
- App: (TS22, RNA in situ) PMID:14681479
- Atp6v1a: (TS22, RNA in situ) PMID:14681479
- Map3k2: (TS22, RNA in situ) PMID:14681479
- S1pr1: (TS20, RNA in situ) PMID:18924241
- Nek6: (TS22, RNA in situ) PMID:14681479
- Slc45a3: (TS22, RNA in situ) PMID:14681479
- Scaf4: (TS22, RNA in situ) PMID:14681479
- Ptpru: (TS22, RNA in situ) PMID:14681479
- Trps1: (TS19, RNA in situ) PMID:20059953
- Lamc1: (TS22, RNA in situ) PMID:14681479
- Aco1: (TS22, RNA in situ) PMID:14681479
- Hpgds: (TS22, RNA in situ) PMID:14681479
- Ckm: (TS22, RNA in situ) PMID:14681479
- Igsf5: (TS22, RNA in situ) PMID:14681479
- Hsd3b6: (TS22, RNA in situ) PMID:14681479
- Psat1 (phosphoserine aminotransferase 1): (TS22, RNA in situ) PMID:14681479
- Prodh2: (TS22, RNA in situ) PMID:14681479
- Ywhae: (TS22, RNA in situ) PMID:14681479
- Nudt21: (TS22, RNA in situ) PMID:14681479
- Clybl: (TS22, RNA in situ) PMID:14681479
- Papola: (TS22, RNA in situ) PMID:14681479
- Slc27a6: (TS22, RNA in situ) PMID:14681479
- Jam2: (TS22, RNA in situ) PMID:14681479
- Map2k4: (TS22, RNA in situ) PMID:14681479
- Rcan1: (TS22, RNA in situ) PMID:14681479
- Lhx6: (TS22, RNA in situ) PMID:14681479
- Myf5: (TS22, RNA in situ) PMID:14681479
- Dio2 (deiodinase, iodothyronine, type II): (TS22, RNA in situ) PMID:14681479
- Nme1: (TS22, RNA in situ) PMID:14681479
- Svop: (TS22, RNA in situ) PMID:14681479
- Dkk2: (TS22, RNA in situ) PMID:14681479; (TS19, RT-PCR) PMID:23390542
- Slc6a8: (TS22, RNA in situ) PMID:14681479
- Acadm: (TS22, RNA in situ) PMID:14681479
- Qars1: (TS22, RNA in situ) PMID:14681479
- Hgf: (TS22, RNA in situ) PMID:14681479
- Birc5 (baculoviral IAP repeat-containing 5): (TS22, RNA in situ) PMID:14681479
- Nrg1: (TS22, RNA in situ) PMID:8095334
- Col4a1: (TS22, RNA in situ) PMID:14681479
- Tmem131l (transmembrane 131 like): (TS22, RNA in situ) PMID:17953485; (TS22, RNA in situ) PMID:14681479
- Adk: (TS22, RNA in situ) PMID:14681479
- Glis3: (TS20, RNA in situ) PMID:14500813
- Wnt6: (TS22, RNA in situ) PMID:14681479
- Entpd3: (TS22, RNA in situ) PMID:14681479
- Pfkfb2: (TS22, RNA in situ) PMID:14681479
- Sem1: (TS22, RNA in situ) PMID:14681479; (TS19, RNA in situ) PMID:22914741
- Gmpr: (TS22, RNA in situ) PMID:14681479
- Kpna2: (TS22, RNA in situ) PMID:14681479
- Fars2: (TS22, RNA in situ) PMID:14681479
- Dlx1: (TS22, RNA in situ) PMID:14681479; (TS21, RNA in situ) PMID:20510229
- Bmp5: (TS21, RNA in situ) PMID:7958439; (TS24, RNA in situ) PMID:7958439; 2 more
- Sall1: (TS19, RNA in situ) PMID:11404093; (TS22, RNA in situ) PMID:38300866; 1 more
- Podxl (podocalyxin-like): (TS22, RNA in situ) PMID:14681479
- Fubp3: (TS22, RNA in situ) PMID:14681479
- Pphln1 (periphilin 1): (TS19, immunohistochemistry) PMID:19621438; (TS19, knock-in reporter) PMID:19621438
- Mthfd2: (TS22, RNA in situ) PMID:14681479
- Fgf9: (TS22, RNA in situ) PMID:14681479
- Cs: (TS22, RNA in situ) PMID:14681479
- Stmn3: (TS22, RNA in situ) PMID:14681479
- Uros: (TS22, RNA in situ) PMID:14681479
- Eno3 (enolase 3, beta muscle): (TS22, RNA in situ) PMID:14681479
- Snw1: (TS19, RNA in situ) PMID:20059953; (TS22, RNA in situ) PMID:14681479
- Chst15: (TS22, RNA in situ) PMID:14681479
- Gcat: (TS22, RNA in situ) PMID:14681479
- Dusp6: (TS19, RT-PCR) PMID:23390542; (TS21, RT-PCR) PMID:21968101
- Lynx1: (TS22, RNA in situ) PMID:14681479
- Slc32a1: (TS22, RNA in situ) PMID:14681479
- Kif5b (kinesin family member 5B): (TS22, RNA in situ) PMID:14681479
- Bub1b: (TS22, RNA in situ) PMID:14681479
- Adamts9: (TS21, RNA in situ) PMID:15939373; (TS22, RNA in situ) PMID:15939373
- G3bp1: (TS22, RNA in situ) PMID:14681479
- Epha7: (TS21, RNA in situ) PMID:8541219; (TS20, RNA in situ) PMID:8541219; 2 more
- Pnrc1: (TS22, RNA in situ) PMID:14681479
- Trim24: (TS20, RNA in situ) PMID:10525195
- Wnt10b: (TS22, RNA in situ) PMID:14681479
- Got1: (TS22, RNA in situ) PMID:14681479
- Chd8: (TS20, RNA in situ) PMID:30277262
- Dnmt3l: (TS22, RNA in situ) PMID:14681479
- Uck2: (TS22, RNA in situ) PMID:14681479
- Preb: (TS20, RNA in situ) PMID:10704286
- Ndufb9 (NADH:ubiquinone oxidoreductase subunit B9): (TS22, RNA in situ) PMID:14681479
- Galnt3: (TS22, RNA in situ) PMID:14681479
- Ncam2: (TS22, RNA in situ) PMID:14681479
- Cyp26b1: (TS22, RNA in situ) PMID:14681479
- Srebf1: (TS22, RNA in situ) PMID:14681479
- Tfap2c (transcription factor AP-2, gamma): (TS21, RNA in situ) PMID:20510229; (TS19, RNA in situ) PMID:8808408; 1 more
- Gtf3c2: (TS22, RNA in situ) PMID:14681479
- Tgfbr1: (TS22, RNA in situ) PMID:14681479
- Sv2b: (TS22, RNA in situ) PMID:14681479
- Ndn: (TS22, RNA in situ) PMID:14681479
- Sema3c (sema domain, immunoglobulin domain (Ig), short basic domain, secreted, (semaphorin) 3C): (TS22, RNA in situ) PMID:14681479
- Cbr3: (TS22, RNA in situ) PMID:14681479
- Dusp7: (TS22, RNA in situ) PMID:14681479
- Twist1: (TS20, RNA in situ) PMID:8573722
- Srpk1: (TS22, RNA in situ) PMID:14681479
- Hdac2: (TS19, RNA in situ) PMID:20979029
- Lmo2 (LIM domain only 2): (TS19, RNA in situ) PMID:24146773; (TS19, RNA in situ) PMID:20059953; 1 more
- Patz1: (TS22, RNA in situ) PMID:14681479
- Itpa: (TS22, RNA in situ) PMID:14681479
- Cpt2: (TS22, RNA in situ) PMID:14681479
- Hoxd11: (TS22, RNA in situ) PMID:14681479
- Nek7: (TS22, RNA in situ) PMID:14681479
- Cdh13: (TS22, RNA in situ) PMID:17953485; (TS22, RNA in situ) PMID:14681479
- Sox2: (TS22, RNA in situ) PMID:14681479
- Cnot6: (TS22, RNA in situ) PMID:14681479
- Wnt11: (TS20, RNA in situ) PMID:18635608; (TS19, RT-PCR) PMID:18635608; 3 more
- Fgf12 (fibroblast growth factor 12): (TS22, RNA in situ) PMID:14681479
- Agpat5 (1-acylglycerol-3-phosphate O-acyltransferase 5): (TS22, RNA in situ) PMID:14681479
- Scmh1 (Scm polycomb group homolog 1): (TS19, RNA in situ) PMID:20059953
- Me1: (TS22, RNA in situ) PMID:14681479
- Por: (TS22, RNA in situ) PMID:14681479
- Dcn: (TS22, RNA in situ) PMID:14681479
- Gstz1 (glutathione transferase zeta 1 (maleylacetoacetate isomerase)): (TS22, RNA in situ) PMID:14681479
- Pgap2: (TS25, knock-in reporter) PMID:31232685
- Cdh6: (TS22, RNA in situ) PMID:14681479
- Sema7a: (TS22, RNA in situ) PMID:14681479
- Phf2 (PHD finger protein 2): (TS22, RNA in situ) PMID:14681479
- Dnmt1: (TS22, RNA in situ) PMID:14681479
- Dusp10: (TS22, RNA in situ) PMID:14681479
- Ndel1: (TS22, RNA in situ) PMID:14681479
- Coxfa4: (TS22, RNA in situ) PMID:14681479
- Hoxd13: (TS21, RNA in situ) PMID:11684660; (TS21, RNA in situ) PMID:12074550; 12 more
- Ppox: (TS22, RNA in situ) PMID:14681479
- Mmp15 (matrix metallopeptidase 15): (TS22, RNA in situ) PMID:14681479
- Nop2: (TS19, RNA in situ) PMID:20059953; (TS19, RNA in situ) PMID:24146773
- Pla2g3: (TS22, RNA in situ) PMID:14681479
- Dnmt3b: (TS22, RNA in situ) PMID:14681479
- Atp6v1d: (TS22, RNA in situ) PMID:14681479
- Rbm11: (TS22, RNA in situ) PMID:14681479
- Tkt: (TS22, RNA in situ) PMID:14681479
- Aurkb: (TS22, RNA in situ) PMID:14681479
- Tk1: (TS22, RNA in situ) PMID:14681479
- Ube3c: (TS22, RNA in situ) PMID:14681479
- Mtmr6: (TS22, RNA in situ) PMID:14681479
- Rsph1: (TS22, RNA in situ) PMID:14681479
- Kif15: (TS22, RNA in situ) PMID:14681479
- Sucla2: (TS22, RNA in situ) PMID:14681479
- Slco4c1: (TS22, RNA in situ) PMID:14681479
- Rbm4 (RNA binding motif protein 4): (TS22, RNA in situ) PMID:14681479
- Nfib: (TS19, RNA in situ) PMID:20059953
- Chrd: (TS22, RNA in situ) PMID:14681479
- Wnt8a (WNT family member 8A): (TS22, RNA in situ) PMID:14681479
- Plxnb1: (TS22, RNA in situ) PMID:14681479
- Pde7a: (TS22, RNA in situ) PMID:14681479
- Dlx6: (TS22, RNA in situ) PMID:14681479
- Slc35f2 (solute carrier family 35, member F2): (TS22, RNA in situ) PMID:14681479
- E2f3: (TS22, RNA in situ) PMID:14681479
- Efna1: (TS22, RNA in situ) PMID:14681479
- Ascl2: (TS22, RNA in situ) PMID:14681479
- Cfap410: (TS22, RNA in situ) PMID:14681479
- Zfand5: (TS22, RNA in situ) PMID:14681479
- Agpat3: (TS22, RNA in situ) PMID:14681479
- Pou3f3: (TS22, RNA in situ) PMID:14681479
- Ppp1r15a: (TS20, RNA in situ) PMID:12824288
- Sim1 (single-minded family bHLH transcription factor 1): (TS24, RNA in situ) PMID:8812055
- Csnk2a1: (TS22, RNA in situ) PMID:14681479
- Chodl: (TS22, RNA in situ) PMID:14681479
- Mybbp1a (MYB binding protein (P160) 1a): (TS22, RNA in situ) PMID:14681479
- Runx2: (TS22, RNA in situ) PMID:14681479
- Apcdd1 (adenomatosis polyposis coli down-regulated 1): (TS21, RNA in situ) PMID:15465500
- Fam114a2: (TS22, RNA in situ) PMID:14681479
- Comt: (TS22, RNA in situ) PMID:14681479
- Dmtf1l (cyclin D binding myb like transcription factor 1 like): (TS19, RNA in situ) PMID:20059953; (TS19, RNA in situ) PMID:24146773
- Eya4 (EYA transcriptional coactivator and phosphatase 4): (TS20, RNA in situ) PMID:9887327
- Depdc5: (TS19, RNA in situ) PMID:20059953
- Son: (TS22, RNA in situ) PMID:14681479
- Pak4: (TS22, RNA in situ) PMID:14681479
- Epha4: (TS21, immunohistochemistry) PMID:17304517; (TS22, RNA in situ) PMID:14681479
- Pou3f1: (TS22, RNA in situ) PMID:14681479
- Pde4d: (TS22, RNA in situ) PMID:14681479
- S1pr5 (sphingosine-1-phosphate receptor 5): (TS19, RNA in situ) PMID:18924241
- Dlst: (TS22, RNA in situ) PMID:14681479
- Macroh2a1 (macroH2A.1 histone): (TS22, RNA in situ) PMID:14681479
- Lmo1: (TS22, RNA in situ) PMID:14681479
- Slc38a10: (TS22, RNA in situ) PMID:14681479
- Cdk1: (TS22, RNA in situ) PMID:14681479
- Slc16a1: (TS22, RNA in situ) PMID:14681479

Further genes annotated to more specific terms (223):
1110059G02Rik 2310076G05Rik 4921509J17Rik 4933438K21Rik 5230400M03Rik 6720475J19Rik Abhd2 Acp3 Actb Aire Ankrd22 Ano9 Anxa8 Apln Apod Arglu1 Arl8b Atf3 Atp1b1 Atp6v0a4 Atp6v1f Bltp2 Bmerb1 Bnipl Btc
C130075A20Rik C1qa Cachd1 Cdh17 Cebpa Clca1 Cldn3 Cldn6 Cldn7 Cma1 Cmklr2 Col13a1 Col17a1 Col19a1 Col23a1 Col8a1 Cpm Crip2 Crlf1 Crmp1 Crygc Crym Ctnna3 Cttnbp2 Cxcl14
Cyp1b1 Cyp26a1 Cyp3a11 Cyp3a41a D930002L09Rik Dbndd2 Ddit4l Dgkk Dlx6os3 Dmd Dnajc6 Dner Dsc3 Dsg2 Dync1i1 Elf3 Emb Esr2 Esrrg Fbxw2 Fkbp4 Fkbp5 Foxa1 Foxk1 Foxq1
Fut4 Fxyd3 Gas2 Ggt7 Gpc4 Gria2 Grid2 Gstt3 Hoxa11os Hoxb13 Htr3b Igfbp2 Il17re Irs4 Jup Kcna4 Kcnab1 Kcnk1 Kif26b Kif2c Klf4 Krt10 Krt14 Krt15 Krt19
Krt6a Krt7 Krt8 Lcor Lhfpl3 Lhx1 Lin28a Lin7a Lnpk Lnx1 Lsp1 Lypd3 Lysmd2 Macc1 Mad2l2 Mal2 Mpeg1 Mpzl2 Mrps17 Muc15 Mup11 Mybpc1 Myl9 Nbl1 Notch1
Notch2 Notum Npnt Nr3c1 Nrn1 Orc5 Osr1 Osr2 Parp8 Pax9 Pdgfa Pdgfc Pdgfrl Peg3 Pgr Phf6 Pitrm1 Plekhh1 Pof1b Ppme1 Ppp1r12a Prickle1 Prr36 Prr5l Psmd12
Ptgfr Ptgfrn Rap1gds1 Rhbg Ripk4 Rmdn2 Robo1 Robo2 Rprm Rspo3 Rtn1 Rtn4 S100a6 Sall3 Scel Scrn1 Serpinb3b Six6 Skil Slc14a1 Slc5a11 Smoc2 Snrpn Snurf Sorcs1
Sostdc1 Sox7 Sp1 Spats2l Spire2 Spry4 Sqstm1 Sry Stc1 Stk10 Stra6 Stxbp6 Tbc1d8 Tbx18 Tcp11l2 Tec Thbd Tjp2 Tlcd4 Tle4 Tnc Tox Tox3 Tpsb2 Trmt1l
Trpm1 Tshz1 Tspan11 Tspan12 Ttr Twist2 Unc5b Unc5d Upk3a Upk3bl Usf1 Vill Washc5 Wnt7a Zcchc18 Zfhx3 Zfhx4 Zfp263 Zfp462 Zfp536 Zfp663 Zic3 Zim1
